GO term: keratinocyte proliferation
Species: Macaca mulatta
Database: Gene Ontology annotations
Description: The multiplication or reproduction of keratinocytes, resulting in the expansion of a cell population. Keratinocytes are epidermal cells which synthesize keratin and undergo a characteristic change as they move upward from the basal layers of the epidermis to the cornified (horny) layer of the skin.
Identifier: GO:0043616
Parent terms: is a epithelial cell proliferation
Aspect: biological process
Evidence codes: IEA electronic annotation

Genes annotated directly: involved in, IEA (9):
- CDH13 (cadherin 13)
- CFAP100 (cilia and flagella associated protein 100)
- EREG (epiregulin)
- FERMT1 (FERM domain containing kindlin 1)
- IL17A (interleukin 17A)
- KRT2 (keratin 2)
- NXPE3 (neurexophilin and PC-esterase domain family member 3)
- SDR16C5 (short chain dehydrogenase/reductase family 16C member 5)
- WNT16 (Wnt family member 16)
